Organism: Homo sapiens
Source: Harmonizome dataset GeneRIF Biological Term Annotations
Set type: biological term
Association: gene-biological term associations from literature-supported statements describing functions of genes
Measurement: association by literature curation

Genes (2):
- MIR451A (microRNA 451a)
- MIR2861 (microRNA 2861)

Set: nln
neurolysin (metallopeptidase M3 family). This gene encodes a member of the metallopeptidase M3 protein family that cleaves neurotensin at the Pro10-Tyr11 bond, leading to the formation of neurotensin(1-10) and neurotensin(11-13). The encoded protein is likely involved in the termination of the neurotensinergic signal in the central nervous system and in the gastrointestinal tract.[provided by RefSeq, Jun 2010] (NCBI Entrez Gene Database, 57486)
